Organism: Homo sapiens
Source: miEAA, NPInter precursor

microRNAs (1):
hsa-mir-320a

microRNA set: SRP14-AS1
